# bis(monoacylglycero)phosphate synthase activity

Organism: Sus scrofa
Source: Gene Ontology annotations
Aspect: molecular function
Evidence codes: IEA electronic annotation

Catalysis of the reaction: 2 3-acyl-sn-glycero-1-phospho-(1'-sn-glycerol) = 3-acyl-sn-glycero-1-phospho-(3'-acyl-1'-sn-glycerol) + sn-glycero-1-phospho-(1'-sn-glycerol).

Genes annotated directly (1):
- CLN5 (CLN5 intracellular trafficking protein): enables, IEA

Identifier: GO:0160121
Parent terms: is a acyltransferase activity, transferring groups other than amino-acyl groups
